# HEC-116

Organism: Homo sapiens
Source: Enrichr library DepMap CRISPR GeneDependency CellLines 2023
Set type: genes whose CRISPR knockout reduces the fitness of a cancer cell line
Resource: https://depmap.org/

Genes (187):
HNRNPA3, OGA, RAB7A, GOLGA8N, DLD, SAP130, CEPT1, CASC3, ENDOG, DDN, KEAP1, CHD3, H2AC25, RNF40, DNAJC19, GJC1, KMT2B, LRRC71, TXNDC17, GJA3, RSPH9, C1orf122, OLA1, PLEKHM1, LENG8,
POLR3D, C2orf69, OR5AU1, KRTAP5-3, SIGLEC11, PIK3R4, UAP1, CDC42SE1, MZT2A, TSPYL5, TMSB10, ARID2, TACC3, EPOP, SLC25A13, PSME2, TLN1, BAP1, EGLN1, ZNHIT1, KLHL11, SLC38A2, ALX3, SLC25A10, GLUL,
CDK6, ZC3H13, ZP3, UBA6, ABHD17A, NRBF2, GSTM3, FERMT2, CRAMP1, NIPBL, TLCD1, ALDOC, MAP1LC3B, BET1, ADRM1, DUXA, GMNN, FKBP1A, LLPH, EEF1AKMT3, RABL2A, CARM1, UBE2S, KIF18B, MED10,
FBLIM1, TWF1, PSTK, LRRC37B, POGZ, MARCHF5, TOX4, ABHD11, MT2A, MARCHF9, IER3IP1, SLC1A5, OR7G3, CEP85, GPAT2, TMX2, RCC1L, HOXD13, DLST, SCYL1, H1-7, SOWAHC, CIAO2A, PAX8, NFKBIE,
CEP131, ZFAND5, KCNJ9, TRIM43, AKTIP, CPAMD8, CACNB3, ZNF658, WDR73, SEPSECS, SCNM1, PRCC, CLK2, HNRNPA1, VPS4B, ARHGAP29, UFL1, SMIM3, LIAS, PC, KCNA10, SLC38A1, KRTAP5-1, TXNRD1, CCDC43,
KRTAP10-9, CWC25, CNN2, RBM10, SYNPO2L, PHF12, XAGE3, WDR83OS, SRRM2, CCDC93, ZNF273, PRUNE1, IMMT, DPY19L2, SLX9, MXRA7, DNAJA1, EEFSEC, KMT2D, UBE2Z, UBE2V1, NME2, KRTAP4-3, CNOT11, KCTD10,
ATP5MC1, DPY30, RBM12, LIPT1, HAPLN2, MYBPHL, APC, CA5A, NXT1, EXOC4, AQP7, OR10C1, GOT2, CTAGE9, PCNX3, INS, PRPF39, ATP23, KLF16, NFYA, NUP58, IGLON5, WAC, TMEM167A, CFDP1,
G6PD, TIMM8A, PDCL3, CCDC74B, RELA, TMEM127, GLRX3, KGD4, BARD1, C17orf58, SEPHS2, UXS1
